Disease: bilateral renal aplasia
Species: Homo sapiens
Database: Rat Genome Database disease ontology annotations
Description: A renal agenesis that is characterized by the absence of both kidneys at birth.
Identifier: DOID:0080200
Parent terms: is a renal agenesis
Evidence codes: ISS sequence or structural similarity

Genes annotated directly (1):
- NPNT (nephronectin): ISS from MouseDO
